GO term: mitotic actomyosin contractile ring maturation
Species: Candida parapsilosis CDC317
Database: Gene Ontology annotations
Description: The cellular process in which the mitotic contractile ring cytokinetic ring attains its fully functional state.
Identifier: GO:1902406
Parent terms: is a actomyosin contractile ring maturation; is a mitotic cell cycle process; part of mitotic cytokinesis
Aspect: biological process
Evidence codes: IEA electronic annotation

Genes annotated directly (1):
- CDC14 (phosphoprotein phosphatase): acts upstream of or within, IEA
